gamma-aminobutyric acid transmembrane transporter activity
Pseudomonas aeruginosa PAO1, Gene Ontology annotations

Enables the transfer of gamma-aminobutyric acid from one side of a membrane to the other. Gamma-aminobutyric acid is 4-aminobutyrate (GABA).

Identifier: GO:0015185
Synonyms: 4-aminobutanoate transporter activity; 4-aminobutyrate transporter activity; GABA transporter activity
Parent terms: is a amino acid transmembrane transporter activity; is a carboxylic acid transmembrane transporter activity
Aspect: molecular function
Evidence codes: IBA biological aspect of ancestor; IEA electronic annotation

Genes annotated directly (2):
- PA2079 (amino acid permease): enables, IBA
- gabP (gamma-aminobutyrate permease): enables, IEA; IBA
